microRNA set: GO0070044 synaptobrevin 2 snap 25 syntaxin 1a complex
Species: Homo sapiens
Database: miEAA, miRWalk GO mature

microRNAs (2):
hsa-miR-34a-5p, hsa-let-7e-5p
